# specification of animal organ position

Organism: Danio rerio
Source: Gene Ontology annotations
Aspect: biological process
Evidence codes: IMP mutant phenotype

The regionalization process in which information that determines the correct position at which animal organ primordia are formed is generated and perceived resulting in correct positioning of the new animal organ.

Genes annotated directly (3):
- chrd (chordin): acts upstream of or within, IMP PMID:10903181
- foxh1 (forkhead box H1): acts upstream of or within, IMP PMID:10903181
- tbxta (T-box transcription factor Ta): acts upstream of or within, IMP PMID:10903181

Identifier: GO:0010159
Parent terms: is a regionalization; part of animal organ morphogenesis
